cullin family protein binding
Homo sapiens, Gene Ontology annotations

Binding to a member of the cullin family, hydrophobic proteins that act as scaffolds for ubiquitin ligases (E3).

Identifier: GO:0097602
Parent terms: is a protein binding
Aspect: molecular function
Evidence codes: IBA biological aspect of ancestor; IDA direct assay; IEA electronic annotation; IMP mutant phenotype; IPI physical interaction

Genes annotated directly (25):
- ANAPC11 (anaphase promoting complex subunit 11): enables, IDA PMID:10230407; IEA; IBA
- ASB2 (ankyrin repeat and SOCS box containing 2): enables, IPI with CUL1 PMID:21119685; IPI with CUL5 PMID:21119685
- BTBD1 (BTB domain containing 1): enables, IPI with CUL3 PMID:14528312
- CCDC22 (CCC complex scaffolding subunit CCDC22): enables, IDA PMID:23563313; IBA
- DCUN1D1 (defective in cullin neddylation 1 domain containing 1): enables, IMP PMID:19617556; IMP PMID:23201271; IBA; IEA
- DCUN1D2 (defective in cullin neddylation 1 domain containing 2): enables, IMP PMID:19617556; IMP PMID:23201271; IBA; IEA
- DCUN1D3 (defective in cullin neddylation 1 domain containing 3): enables, IMP PMID:23201271; IBA; IEA
- DCUN1D4 (defective in cullin neddylation 1 domain containing 4): enables, IMP PMID:23201271; IBA; IEA
- DCUN1D5 (defective in cullin neddylation 1 domain containing 5): enables, IMP PMID:23201271; IBA; IEA
- DDB1 (damage specific DNA binding protein 1): enables, IDA (has input CUL4A; directly positively regulates ubiquitin protein ligase binding) PMID:10585395; IPI with CUL4A PMID:14739464
- GMCL2 (germ cell-less 2, spermatogenesis associated): enables, IPI with CUL3 PMID:14528312
- KCTD17 (potassium channel tetramerization domain containing 17): enables, IPI with CUL3 PMID:25270598; IBA
- KCTD2 (potassium channel tetramerization domain containing 2): enables, IBA
- KCTD21 (potassium channel tetramerization domain containing 21): enables, IDA PMID:21472142; IBA
- KCTD5 (potassium channel tetramerization domain containing 5): enables, IBA
- KCTD6 (potassium channel tetramerization domain containing 6): enables, IDA PMID:21472142; IBA
- KCTD9 (potassium channel tetramerization domain containing 9): enables, IDA PMID:26334369
- KLHL21 (kelch like family member 21): enables, IPI with CUL3 PMID:14528312
- KLHL3 (kelch like family member 3): enables, IPI with CUL3 PMID:14528312
- KLHL36 (kelch like family member 36): enables, IPI with CUL3 PMID:14528312; IBA
- KLHL9 (kelch like family member 9): enables, IPI with CUL3 PMID:14528312
- PRKN (parkin RBR E3 ubiquitin protein ligase): enables, IDA PMID:12628165
- RBX1 (ring-box 1): enables, IDA PMID:10230407; IPI with CUL3 PMID:14528312; IBA
- RNF7 (ring finger protein 7): enables, IDA PMID:10230407; IBA
- SKP1 (S-phase kinase associated protein 1): enables, IPI with CUL1 PMID:18929646; IBA
